cytolysis
Drosophila melanogaster, Gene Ontology annotations

The rupture of cell membranes and the loss of cytoplasm.

Identifier: GO:0019835
Parent terms: is a cellular process
Aspect: biological process
Evidence codes: IBA biological aspect of ancestor; IDA direct assay; IEA electronic annotation

Genes annotated directly (3):
- NijA (Ninjurin A): involved in, IDA PMID:33472215; IBA
- NijB (Ninjurin B): involved in, IDA PMID:33472215; IBA
- NijC (Ninjurin C): involved in, IBA

Genes annotated directly: involved in, IEA (4):
CG30062, CG7798, CG8492, LysB
